Organism: Drosophila melanogaster
Source: Gene Ontology annotations
Aspect: biological process
Evidence codes: IBA biological aspect of ancestor

Genes annotated directly (1):
- rudhira (rudhira): involved in, IBA

Further genes annotated to more specific terms (43):
- Atg8a (Autophagy-related 8a)
- ref(2)P (refractory to sigma P)
- Trp1 (Translocation protein 1)
- stas (Stasimon)
- EndoA (Endophilin A)
- Atg14 (Autophagy-related 14)
- Atg16 (Autophagy-related 16)
- Rtnl1 (Reticulon-like1)
- Atg5 (Autophagy-related 5)
- Rab1 (Rab1)
- mv (mauve)
- Atg10 (Autophagy-related 10)
- Atg17 (Autophagy-related 17)
- Rack1 (Receptor of activated protein kinase C 1)
- Atg12 (Autophagy-related 12)
- Atg13 (Autophagy-related 13)
- Atg2 (Autophagy-related 2)
- Atg101 (Autophagy-related 101)
- Rab19 (Rab19)
- Sting (sting)
- Atg7 (Autophagy-related 7)
- bchs (blue cheese)
- Atg18a (Autophagy-related 18a)
- Pi3K59F (Phosphatidylinositol 3-kinase 59F)
- Atg6 (Autophagy-related 6)
- SH3PX1 (SH3 and PX domain containing 1)
- EMC6 (ER membrane protein complex subunit 6)
- CG32087 (uncharacterized protein)
- Atg9 (Autophagy-related 9)
- RabX6 (RabX6)
- Aduk (Another Drosophila Unc-51-like kinase)
- Atg18b (Autophagy-related 18b)
- Atg1 (Autophagy-related 1)
- Atg3 (Autophagy-related 3)
- Atg4a (Autophagy-related 4a)
- atl (atlastin)
- Atg4b (Autophagy-related 4b)
- Tango5
- Atg8b (Autophagy-related 8b)
- BNIP3 (BNIP3)
- TP53INP (Tumor protein p53 inducible nuclear protein)
- CG11975 (uncharacterized protein)
- Rab23 (Rab23)

GO term: autophagosome organization
A process that is carried out at the cellular level which results in the assembly, arrangement of constituent parts, or disassembly of an autophagosome.
Identifier: GO:1905037
Synonyms: autophagic vacuole organization
Parent terms: is a vacuole organization; part of macroautophagy
Child terms with annotated genes: autophagosome assembly (41); regulation of autophagosome size (2)
